# Rubinstein Taybi like Syndrome

Organism: Homo sapiens
Source: Rat Genome Database disease ontology annotations
Evidence codes: IAGP association of genotype and phenotype

Genes annotated directly (3):
- ASXL1 (ASXL transcriptional regulator 1): IAGP from ClinVar; IAGP from ClinVar PMID:16412590
- KMT2A (lysine methyltransferase 2A): IAGP from ClinVar
- KMT2D (lysine methyltransferase 2D): IAGP from ClinVar

Identifier: DOID:9005985
Parent terms: is a pterygium; is a Rubinstein-Taybi syndrome; is a syndrome
